Set: Chromosome 18 trisomy 18q
Species: Homo sapiens
Database: Enrichr library Rare Diseases AutoRIF Gene Lists
Set type: genes associated with a disease
Resource: https://amp.pharm.mssm.edu/geneshot/

Genes (11):
- CD5 (CD5 molecule)
- RHO (rhodopsin)
- ELOA (elongin A)
- FREM1 (FRAS1 related extracellular matrix 1)
- RIOX2 (ribosomal oxygenase 2)
- PTER (phosphotriesterase related)
- BCL2 (BCL2 apoptosis regulator)
- PIGN (phosphatidylinositol glycan anchor biosynthesis class N)
- CHAT (choline O-acetyltransferase)
- ROCK1 (Rho associated coiled-coil containing protein kinase 1)
- VCX (variable charge X-linked)
